RCAN1 (Homo sapiens): relations recorded in MSigDB transcription factor motif sets

RCAN1 has its expression controlled by ALX1; ATF2; ATF3; ATP12A; CEBPB; CREB1; E4F1; FOXF2; GATA1; JUN; POU2F1; POU3F1; POU3F2; REPIN1; SMAD4; SP1; STAT5A; STAT6; TRAF4; VSX1.